Elevated fractional excretion of urate
Homo sapiens, Human Phenotype Ontology gene annotations

Abnormally increased proportion of filtered urate that is excreted in the urine as calculated using the concentrations of urate and creatinine in both blood and urine. Clinically this manifests as uric acid wasting.

Identifier: HP:6000746
Synonyms: Uric acid wasting
Parent terms: is a Abnormality of renal excretion

Genes with this phenotype in their diseases (1):
- SLC22A12 (solute carrier family 22 member 12): hypouricemia, renal 1 (OMIM:220150, 3/3)
